Organism: Rattus norvegicus
Source: Rat Genome Database disease ontology annotations
Evidence codes: ISO sequence orthology

Genes annotated directly (1):
- Pten (phosphatase and tensin homolog): disease progression, ISO PMID:26916953

Disease: bladder squamous cell carcinoma
A carcinoma of bladder that is manifested in squamous cells of the bladder.
Identifier: DOID:3742
Parent terms: is a squamous cell carcinoma; is a bladder carcinoma
